# anti-Mullerian hormone receptor signaling pathway

Organism: Canis lupus familiaris
Source: Gene Ontology annotations
Aspect: biological process
Evidence codes: IEA electronic annotation

The series of molecular signals initiated by the binding of anti-Mullerian hormone to its receptor on the surface of a target cell, and ending with the regulation of a downstream cellular process, e.g. transcription. Upon ligand binding, the receptor  forms a complex consisting of two type II and two type I transmembrane serine/threonine kinases. Type II receptors phosphorylate and activate type I receptors which autophosphorylate, then bind and activate SMAD transcriptional regulators.

Genes annotated directly (3):
- SMAD5 (SMAD family member 5): involved in, IEA
- BMPR1A (bone morphogenetic protein receptor type 1A): involved in, IEA
- AMH (anti-Mullerian hormone): involved in, IEA

Identifier: GO:1990262
Synonyms: anti-Mullerian hormone signaling pathway
Parent terms: is a cell surface receptor protein serine/threonine kinase signaling pathway
